Organism: Homo sapiens
Source: Harmonizome dataset Reactome Pathways 2014
Set type: pathway

Genes (8):
- SLC17A7 (solute carrier family 17 member 7)
- SLC5A8 (solute carrier family 5 member 8)
- SLC17A6 (solute carrier family 17 member 6)
- SLC5A5 (solute carrier family 5 member 5)
- SLC25A10 (solute carrier family 25 member 10)
- SLC17A5 (solute carrier family 17 member 5)
- SLC17A1 (solute carrier family 17 member 1)
- SLC17A8 (solute carrier family 17 member 8)

Gene list: Organic anion transporters
Link: http://www.reactome.org/PathwayBrowser/#/R-HSA-428643
